# ZNF674 (zinc finger protein 674)

Organism: Homo sapiens
Source: ChEA3 tissue library, breast
Content: genes co-expressed with the factor in samples of this tissue

Co-expressed genes (300):
CA5A, ZNF556, ZNF383, MORN3, ZNF844, ZNF554, ZNF793, RP11-111M22.2, MCF2L2, GEMIN6, SAG, LRRC57, RPS6KA5, CHST6, SLC35E3, C2orf81, IZUMO1, C5AR2, ATP1A4, NANOG, ZNF765, ZNF891, ZNF774, ZNF850, TCF23,
FBXO48, DRAXIN, ZNF506, RP11-169L17.3, MTO1, IDO2, TMEM192, NKAP, OLA1P3, MPLKIP, ZNF283, KIR3DX1, NPFFR1, CYB5R5, NOS1, CFAP221, HINFP, RP11-307A17.2, WDR31, ACBD7, ZKSCAN3, ZNF225, NMNAT1, DPY19L2P2, PPP5D1P,
RP11-286N22.8, TMEM236, HYKK, ZNF665, HAP1, METTL2B, SLC7A14, CHST12, RAD51D, CCDC38, RP11-15G8.1, GALR1, ZNF713, KCNA7, TMEM130, KCTD19, GPR82, RP11-308D16.2, FAM153B, XPNPEP3, ZBTB8A, CNR2, ACOT11, DAPK2, CCDC30,
GABPB2, KCNG4, EFCAB11, RP11-10O17.1, PNLIPRP1, C2orf92, RILPL2, PLCXD1, PSPN, HELB, RP11-2I17.1, TLCD2, BNIP3P28, RNF125, CCDC122, SLC26A8, CNKSR3, SNX29P2, OR7D2, TOGARAM2, TSPAN10, ZNF766, SCAI, ABRAXAS1, SLC4A5,
SMIM31, TCEANC2, ALG11, RP11-455G16.1, ZNF154, PKD1L2, ZNF829, ZNF716, TMEM116, KLRD1, AGBL4, ZNF8, AP4S1, GTF2IRD2, RP11-74M13.4, LRRC2, ZNF483, DNAL1, SLC36A2, MTCO1P25, AGBL1, CHRNA7, AC156455.2, MYCBPAP, CATSPERG,
MIR9-1HG, LYRM7, KIF6, SCN3B, CCDC125, CSPG4P12, RASEF, ZNF430, ZNF490, ASPA, ZNF90P3, ZNF445, ODAPH, CATSPER2, AGO3, BCL2L15, ATP6V0A2, ZNF345, ZNF677, GTF2IP7, RP11-339B9.1, ZBTB25, SLC27A5, PAAF1, ZNF321P,
TVP23C, CYP3A5, AC110926.4, CCDC127, NPHP1, SIGLEC8, INO80C, DNAI4, MRPS17P1, IGHVII-30-43, CRX, TMEM266, C8orf34, AICDA, ZNF519, RP11-58E21.1, SEC14L6, LRTOMT, NPAP1, ZNF70, PRND, NLRP12, RP11-444E17.6, SLC25A34, CACNB4,
NIBAN3, ZNF549, FGF13, RP11-266I3.1, DNAH9, CFAP92, DACT3, DDX25, AL590235.1, ASB18, ZNF396, LRRC36, YIPF4, CROCCP3, LRRC74B, RP11-570L14.1, ATXN3, CRYBB2P1, THAP6, C4orf36, PIGP, EPS15P1, LRRTM4, SLC14A2, CTD-3088G3.8,
ANKS4B, SLC25A16, MANSC1, MAPKAPK5, CFAP74, DCDC1, MED9, UQCRHL, CCNB3P1, TMEM67, LRMDA, CRPPA, ONECUT3, AC016712.1, OPRD1, KIAA2012, SLFN12L, RP11-231P20.2, EYS, RAD9B, ZNF670-ZNF695, FRMPD1, RP11-586D19.1, LILRA2, CTD-2521M24.4,
FRRS1L, AC007040.11, TRMT9B, CCDC62, RP5-1000K24.2, CA5B, WTIP, TYW5, MTRFR, NPAP1P3, ZBTB8B, WDR93, CSF2RA, C4BPB, LRP2BP, LRCH3, UNC13C, SLC47A1, AC073065.3, C15orf40, ART4, AC008072.1, SSBP2, SLC6A20, TRIM73,
ANKLE1, ASB3, MSANTD1, SIRT5, CDH7, LCTL, FAAP24, IRGQ, ZNF347, UNC80, MSH5, ATCAY, ZNF726, GOLGA6L22, RSPH10B2, PRR23C, RPP14, CDH8, RP11-124D2.7, CCDC158, ZNF562, SLC24A4, CIBAR1P2, C2CD3, BCL2L14,
C17orf75, CTCFL, ABHD18, RP11-617J18.1, PDCD6IPP2, CLNK, ZNF835, AP006285.1, AP006285.2, TMC2, PATE4, NOS2P3, ANKRD45, WHAMM, CYP17A1, HOXB13, SLC16A10, OPA3, HYAL4, STK33, ADCY2, CYB5R4, RP11-1016B18.1, CCR4, MS4A10
